Organism: Homo sapiens
Source: Human Phenotype Ontology gene annotations

Genes with this phenotype in their diseases (3):
- ARSA (arylsulfatase A): Metachromatic leukodystrophy, adult form (ORPHA:309271, frequent); Metachromatic leukodystrophy, juvenile form (ORPHA:309263, frequent); Metachromatic leukodystrophy, late infantile form (ORPHA:309256, frequent)
- PSAP (prosaposin): Metachromatic leukodystrophy, adult form (ORPHA:309271, frequent); Metachromatic leukodystrophy, juvenile form (ORPHA:309263, frequent); Metachromatic leukodystrophy, late infantile form (ORPHA:309256, frequent)
- GM2A (ganglioside GM2 activator): GM2 gangliosidosis, AB variant (ORPHA:309246, occasional)

Phenotype: Punctate periventricular T2 hyperintense foci
Multiple pointlike areas of high T2 signal observed upon magnetic resonance imaging of the periventricular cerebral white matter.
Identifier: HP:0030081
Parent terms: is a Periventricular white matter hyperintensities
